RND2 (Homo sapiens): relations recorded in MSigDB transcription factor motif sets

RND2 has its expression controlled by ATF3; E2F1; OR5I1; SP1; TFDP1; VDR.